microRNA: rno-miR-99b-5p
Species: Rattus norvegicus
Database: miRDB v6.0
Method: targets predicted by MirTarget, scored from 50 to 100; a score above 80 is most likely real

Predicted targets, score 80 to 90 (3):
- Fzd8 (frizzled class receptor 8)
- Mtor (mechanistic target of rapamycin kinase)
- Nabp1 (nucleic acid binding protein 1)

Predicted targets, score 90 to 100 (5):
Fgfr3, Kbtbd8, Smarca5, Ap1ar, Hs3st2
